cbr3
Homo sapiens, Harmonizome dataset GeneRIF Biological Term Annotations

carbonyl reductase 3. Carbonyl reductase 3 catalyzes the reduction of a large number of biologically and pharmacologically active carbonyl compounds to their corresponding alcohols. The enzyme is classified as a monomeric NADPH-dependent oxidoreductase. CBR3 contains three exons spanning 11.2 kilobases and is closely linked to another carbonyl reductase gene - CBR1. [provided by RefSeq, Jul 2008] (NCBI Entrez Gene Database, 874)

Set type: biological term
Association: gene-biological term associations from literature-supported statements describing functions of genes
Measurement: association by literature curation

Genes (4):
CBR1 CBR3 GSTP1 NFE2L2
